Organism: Mus musculus
Source: Enrichr library MGI Mammalian Phenotype Level 4 2024
Set type: genes associated with a phenotype
Resource: http://www.informatics.jax.org/

Genes (10):
Shank1, Lzts1, Nrn1, Iqsec2, Cacng2, Chrm1, Syn1, Tor1a, Bcl2l2, Grid2

Gene list: Abnormal CNS Synapse Formation MP:0004996
